Sceloporus occidentalis: curated Gene Ontology annotations
Source: UniProt-GOA
Evidence codes: ISS sequence or structural similarity

extracellular region (cellular component, GO:0005576)
- WNT-1 (Protein Wnt-1): located in, ISS
- WNT-7B (Protein Wnt-7b): located in, ISS
- WNT-3A (Protein Wnt-3a): located in, ISS

canonical Wnt signaling pathway (biological process, GO:0060070)
- WNT-3A: involved in, ISS
